Gene list: metal ion binding (GO:0046872)
Species: Danio rerio
Database: FishEnrichr library GO Molecular Function 2018
Set type: genes annotated to a Gene Ontology molecular function

Genes (163):
aif1l, alox12, asah2, atp2a1, calb1, calb2a, calb2b, calm1a, calml4a, calml4b, calua, calub, caprin1a, casq1a, casq1b, casq2, ccdc47, cdh1, cdh10a, cdh11, cdh12a, cdh13, cdh15, cdh16, cdh17,
cdh18a, cdh18b, cdh19, cdh2, cdh26, cdh27, cdh28, cdh31, cdh4, cdh5, cdh6, cdh7a, cdh8, cemip2, cetn2, cetn3, cetn4, efcab11, ephx2, esyt1a, esyt1b, esyt2a, esyt2b, esyt3, fat1a,
fen1, gclc, guca1aa, guca1ab.1, guca1b, guca1c, guca1d, guca1g, hmgcll1, hprt1, hprt1l, hspe1, icn, itpr1b, itpr2, itpr3, lhpp, LOC100329245, matn4, mctp1a, mctp1b, mctp2a, mctp2b, melk, micu1,
msh2, mt2, nudt18, otofa, pcdh19, pla2g4aa, pla2g4ab, pla2g4f, prtfdc1a, prtfdc1b, psph, pudp, pvalb1, pvalb2, pvalb3, pvalb4, pvalb5, pvalb6, pvalb7, pvalb8, pvalb9, rag1, ran, rcn1, rcn2,
rcn3, rcvrn2, rgn, rpe, ryr1a, ryr1b, ryr2b, ryr3, scgn, sdf4, si:ch73-55i23, si:dkey-30c15, si:rp71-17i16, sik3, slc25a24, sod2, sparc, sparcl1, sparcl2, spock2, spock3, stim1a, stim1b, stim2a, stim2b,
syt10, syt11a, syt11b, syt12, syt13, syt15, syt17, syt1a, syt1b, syt2a, syt3, syt4, syt5a, syt5b, syt6a, syt6b, syt7a, syt7b, syt8, syt9a, syt9b, tdp2b, tnnc1a, tnnc1b, tnnc2.2,
tnnt1, tnnt2a, tnnt2b, tnnt2c, tnnt2d, tnnt2e, tnnt3a, tnnt3b, tpt1, wrn, ydjc, zgc:101699, zgc:110269
